# PUM1

Organism: Homo sapiens
Source: Harmonizome dataset NURSA Protein-Protein Interactions
Set type: interacting protein
Association: protein-protein associations by co-occurrence of proteins in complexes recovered using IP-MS
Measurement: protein complex by immuno-precipitation followed by mass spectrometry

pumilio RNA-binding family member 1. This gene encodes a member of the PUF family, evolutionarily conserved RNA-binding proteins related to the Pumilio proteins of Drosophila and the fem-3 mRNA binding factor proteins of C. elegans. The encoded protein contains a sequence-specific RNA binding domain comprised of eight repeats and N- and C-terminal flanking regions, and serves as a translational regulator of specific mRNAs by binding to their 3' untranslated regions. The evolutionarily conserved function of the encoded protein in invertebrates and lower vertebrates suggests that the human protein may be involved in translational regulation of embryogenesis, and cell development and differentiation. Alternatively spliced transcript variants encoding different isoforms have been described. [provided by RefSeq, Jul 2008] (NCBI Entrez Gene Database, 9698)

Genes (3):
PUM2, HK1, KIAA0513

Link: http://www.ncbi.nlm.nih.gov/gene/9698
